# anterior segment dysgenesis 2

Organism: Mus musculus
Source: Rat Genome Database disease ontology annotations
Evidence codes: IAGP association of genotype and phenotype; ISO sequence orthology

An anterior segment dysgenesis that has material basis in homozygous, compound heterozygous, or heterozygous mutation in the FOXE3 gene on chromosome 1p33.

Genes annotated directly (2):
- Foxe3 (forkhead box E3): IAGP from MouseDO; ISO from OMIM; ISO from CTD
- Ptch1 (patched 1): ISO from ClinVar PMID:25637381

Identifier: DOID:0080607
Synonyms: ASGD2; congenital absence of lens; congenital aphakia; congenital primary aphakia; CPA; CPAK
Parent terms: is a autosomal recessive disease; is a anterior segment dysgenesis; is a Aphakia
